# Elevated urine 3-hydroxyglutaric level

Organism: Homo sapiens
Source: Human Phenotype Ontology gene annotations

The concentration of 3-hydroxyglutaric acid in the urine, normalized for urine concentration, is above the upper limit of normal.

Genes with this phenotype in their diseases (1):
- GCDH (glutaryl-CoA dehydrogenase): glutaryl-CoA dehydrogenase deficiency (OMIM:231670, 7/7)

Identifier: HP:0034656
Synonyms: 3-hydroxyglutaric acid high in urine
Parent terms: is a Elevated urinary dicarboxylic acid level
